Organism: Gallus gallus
Source: Gene Ontology annotations
Aspect: biological process
Evidence codes: IEA electronic annotation

Genes annotated directly (1):
- NPHP3 (nephrocystin 3): involved in, IEA

GO term: determination of stomach left/right asymmetry
Determination of the asymmetric location of the stomach with respect to the left and right halves of the organism.
Identifier: GO:0071909
Parent terms: is a determination of digestive tract left/right asymmetry; part of stomach development
